# SAFB2 (scaffold attachment factor B2)

Organism: Homo sapiens
Source: ChEA3 tissue library, osteoblast
Content: genes co-expressed with the factor in samples of this tissue

Co-expressed genes (299):
BICRA, WASH7P, TMEM259, RGL3, PBX2, CYBC1, ARID3A, CRTC1, GPR153, SHROOM1, SH2B1, AKAP17A, ENGASE, TAF1C, PNPLA2, TNFAIP2, TMEM94, SALL1, TAPBP, STRA6, ZNF316, SLC26A6, CLASRP, CSF1, TBKBP1,
GIGYF1, SYNGAP1, HLA-H, SIX5, FTH1P3, ANKRD13D, SHOX2, ATG16L2, MAU2, ACIN1, LDB1, TJAP1, WASH6P, LPIN3, KMT2B, CDK10, CAPN3, HOXC13, SLC26A11, SERINC2, CHKB-CPT1B, FAM229A, S1PR3, TRIM56, ANO4,
PRR5, SNX19P2, CEL, NLGN2, CHRM2, MAP3K12, TBX4, SOCS1, AGAP3, ZBTB7A, OR13C2, RAB3D, ZDHHC8, WASH2P, SERPINH1P1, FOXF1, NISCH, SLC16A5, CTD-2021A8.2, F10, SMPD3, MRI1, CEBPB, TCIM, HSBP1L1,
HCG4P11, FAM193B, TWIST2, SIN3B, TBX5, XPC, TRANK1, PRDM8, KCNIP2, ISL2, SBNO2, HOXD13, ATXN7L2, IRF2BPL, TBX3, ABCC3, CORO6, RANBP10, OLFM4, RP11-958N24.1, IRX2-DT, HDAC10, OBSL1, DNASE1, CTC-260F20.3,
RP11-78F17.3, CLDN11, ZNF444, RP11-231C18.3, MAMDC4, PITX1, PGS1, NYNRIN, COL7A1, BMP4, ECE1, MTA1, FOXF2, AVIL, PISD, PRIMA1, PCED1A, CBLN3, TEPSIN, PLEKHA6, ZNF703, CFAP126, MLLT6, TNFSF13B, AP000347.4,
JAK3, TNFRSF14, CTD-2021A8.3, HOXC11, ACVRL1, SNRNP70, C1RL, ALDH1A1, YJU2B, ARHGEF25, GPX1P2, PLA2G6, PIDD1, UCN, KLHL17, OAF, REPIN1, ACBD4, LYPD3, FBRSL1, TNRC18, PSG9, ABHD17A, ADM, SUCLA2P1,
GRAMD1A, MASP1, CD79B, FAM20C, SIM1, CALCOCO1, GGA3, MTMR9LP, SOD3, HDAC7, SCRIB, OSBPL5, POM121L9P, GFOD3P, DLG4, PRKG2, UNC93B2, GLDN, TLE1, LGALS9, GPRC5B, PLIN4, CIMAP1B, ZC3H7B, TYMP,
LPAR2, BAZ2A, CD248, D2HGDH, DKK1, RP4-583P15.15, RASL11A, LINC02572, TMEM198B, CEBPD, PTCH1, PRELID3A, MATN2, SYPL2, TRPV1, ZNF519P3, EIF4BP2, ATG4B, MEIS1, CNNM1, AC234582.2, CTD-2545G14.7, GGT7, SAP25, TTC7A,
AKAP8L, GJD3, CBX7, EDNRB, MAB21L1, PTK2B, MIB2, ADAM33, APOD, SH3BP2, CLDN7, HOXD12, OR7E4P, TMEM140, IFITM2, FTH1P4, LZTS2, EPHB6, AC114755.3, SGSH, ZFTRAF1, ZNF775, GNPTG, STK11, STK36,
ZSWIM8, OR10Q1, BRINP2, FBXL19, ADH1B, CHKB, NFATC4, RIPOR3, OSR2, ZFP36, MROH6, POM121L1P, ADCY4, STEAP2, MYLKP1, PRPF40B, TRIM8, CPT1B, CTD-2666L21.3, CYP19A1, CROCC, TNFSF12, ADHFE1, PODNL1, KHNYN,
SNX19P3, FBLN1, GPSM1, RBPMS, IRAK3, TMEM79, SMARCC2, DAB1, TCIRG1, MST1, HOXD10, TBX2, ISL1, PDZK1IP1, S1PR2, PCDH8, SORBS1, CBARP, MTND4P12, AC023274.6, RP11-544O24.2, CLU, P2RY11, MBL1P, SETD1B,
NUS1P1, SAFB, IRS2, SLC22A17, COL27A1, NUMA1, GDPD5, RGCC, C3, AC018738.2, CRABP1, FAM162B, FBXL12, RNF44, CLDN15, ROM1, ENTREP3, RP11-747H12.4, POM121L7P, BHLHE22, CPSF1, ACKR4, DUS1L, AC108925.1
